Organism: Rattus norvegicus
Source: Gene Ontology annotations
Aspect: biological process
Evidence codes: ISO sequence orthology

Genes annotated directly (1):
- Bap1 (BRCA1 associated deubiquitinase 1): acts upstream of or within, ISO

GO term: macrophage homeostasis
The process of regulating the proliferation and elimination of macrophage cells such that the total number of myeloid cells within a whole or part of an organism is stable over time in the absence of an outside stimulus.
Identifier: GO:0061519
Parent terms: is a leukocyte homeostasis; is a myeloid cell homeostasis
